Organism: Homo sapiens
Source: Enrichr library BioPlex 2017
Set type: proteins that physically interact with the named protein or belong to its complex
Resource: http://bioplex.hms.harvard.edu/

Genes (11):
KLHDC2, SACK1D, ST8SIA1, GCLC, POTEF, SFTA2, CPEB1, HMMR, GPD1, DTX3, GSTT2B

Set: NMD3
